# Golgi morphology: abnormal

Organism: Saccharomyces cerevisiae S288C
Source: Saccharomyces Genome Database phenotype annotations

The size, shape or appearance of the Golgi apparatus or its parts.

Genes whose perturbation gives this phenotype (11):
- ERD2 (Erd2p): repressible, classical genetics, glucose medium (repressing conditions), accumulated intracellular membranes but no Golgi structures PMID:2194670
- VMA13 (H(+)-transporting V1 sector ATPase subunit H): null, classical genetics, elevated steady-state internal pH in Golgi PMID:32024908
- VPS74 (Vps74p): null, classical genetics, increase in cisternal maturation frequency, late cisternal size, and homotypic fusion of late cister PMID:30291722
- PIK1 (1-phosphatidylinositol 4-kinase): conditional, classical genetics, elevated temperature (37°C), exaggerated golgi membranes PMID:10587649; conditional, classical genetics, permissive temperature (26°C), accumulates atypical membrane ring structures including interconnected membrane tubules and vesicles PMID:10930462
- STV1 (H(+)-transporting V0 sector ATPase subunit a): null, classical genetics, elevated steady-state internal pH in Golgi PMID:32024908
- RER2 (ditrans,polycis-polyprenyl diphosphate synthase): reduction of function, classical genetics, reduced temperature (23°C), enlarged Golgi membrane structures, often of ring-like shape PMID:9858571
- GOT1 (Got1p): overexpression, classical genetics PMID:19383723
- TRS130 (transport protein particle complex II subunit TRS130): conditional, classical genetics, elevated temperature (37°C), accumulation of toroid-shaped structures PMID:11239471
- HRD3 (ubiquitin ligase complex subunit HRD3): null, classical genetics, EM shows stacked cisternae compared with disconnected Golgi structures in wild-type cells PMID:12058050
- VPH1 (H(+)-transporting V0 sector ATPase subunit a): null, classical genetics, elevated steady-state internal pH in Golgi PMID:32024908
- ARF1 (Arf family GTPase ARF1): null, classical genetics, increase in cisterna size but decrease in number of late cisternae PMID:30291722
